Organism: Homo sapiens
Source: Enrichr library Rummagene transcription factors
Set type: gene sets mined from supplementary tables of open-access papers
Resource: https://rummagene.com/

Genes (1004):
PHF11, GRAP2, FIG4, FSTL1, LYVE1, ENTPD7, PSMA7, TMEM163, CLEC2D, RILPL1, GRAMD1B, DGKZ, RGS20, SIRPG, GPR150, POLA2, DOCK8, LIMS1, PKM, RASAL3, OGFOD3, GSAP, KAZALD1, VPS13B, ADGB,
MMP1, PPM1F, TMEM138, GMDS, NHERF1, NSUN5P2, PRDM2, MERTK, USP32, GNAS, PLCXD1, CCDC22, EVL, INTS8, NAV3, ANKRD22, DCPS, ZNF670, FAS, ACSM3, CHCHD6, DENND4B, SPAG6, ZNF91, PRMT7,
SPI1, NEK6, TBPL1, NLRC5, S100A9, COXFA4, HHEX, IL1RAP, SYT17, SACS, TMEM94, RAB27A, FBXO38, ABHD12, FIGNL2, CPXM1, SPTB, STARD13, PCYT1A, ENC1, ACACB, ATP11B, ERLIN2, NCF4, LILRA4,
LRCH1, FAF2, RNASE2, MOB1A, SPATC1, NHSL1, CA6, IARS2, DCAF12, SLFN12, GPLD1, VSIR, DBF4, PDP2, SIGLEC24P, VPS8, IL1B, OR4M2B, FAM178B, OR4M1, QSOX2, TRABD, NDUFC2, ADCY7, SMG6,
CD300E, S1PR3, HOXA9, SLC20A2, SLC25A37, TRIB1, MATR3, POU2F2, MYH9, HELZ2, RGCC, FUT7, GZMB, MIA, CEMIP, TRIM38, KIAA0930, FYB1, YWHAB, SEMA6A, FHL3, GNA12, ATP13A2, CHD9, DUSP5,
INPP5D, TOX2, RASA4, ST3GAL6, OCSTAMP, RGSL1, ARHGEF2, FRMPD4, SLC17A9, USP3, LILRA2, MNDA, MS4A7, CD226, MAP3K7, MED25, P4HB, LCP2, LILRA3, RUNX1, COLQ, MDM4, EVI2B, FAH, LTBP1,
RNASE6, ACACA, CYP4V2, PIK3CB, SLFN12L, RGS3, PLXNC1, ALOX5, ACSL1, KDM5B, PTCH1, PTDSS1, PHF24, SERPINA1, DHRS7, BPIFB4, TENM4, VGLL4, ACKR2, ANKFY1, SCGB1C1, H6PD, FOXP1, MYO10, ZNF395,
C1QTNF4, CNTRL, OSM, PRKAG1, SH3KBP1, PLPP3, POLR1A, ZNRF2, ZNF880, MTUS1, TIPARP, ARRB2, EIF4EBP3, KCNJ5, NT5C2, WIPF1, WARS1, SLC2A5, AGTRAP, CAPZA1, DIP2A, TFAP2E, SLC38A12, TRIM55, SIN3B,
CLTC, BSDC1, THADA, NUP58, KMT2E, DNAJB12, EXOSC10, CCM2, THAP1, CORO1A, SLITRK4, GABPB2, SH2D6, PRR5L, CCND3, CPNE2, NUP210L, TOGARAM2, LAPTM5, ACSS1, DYSF, ARHGAP8, LILRA1, OMA1, KLHL6,
SEMA4D, PHC2, SLC25A10, SIPA1, CTNNBIP1, ZNF208, OSBPL10, ACTN1, CHST12, GSG1, EMILIN1, ZNF729, MSRB3, RGS18, TFEB, MARCHF3, ZDHHC3, RARA, PSD3, IDH2, NRG4, LAIR1, HMGB2, SLAMF1, LGALS9B,
MEF2C, ERO1B, VANGL1, PTPRE, ADAM9, IFT57, LUZP1, SPP1, KDM1B, TRIM14, EFNA5, FBXO31, CD55, IKBKE, OR52W1, MIS18BP1, GRAMD1A, ANP32A, PYHIN1, RFX3, SHF, ESPL1, PEPD, KIAA1614, ZNF286B,
USP6, SH3BP2, TSEN2, SASH3, IL17RA, DOK3, TGOLN2, MPG, PDHA1, EGF, ANXA6, PLCB1, MAN2B1, OR1E3, TSPAN18, CACNB1, HSH2D, HTRA4, GLIPR1, CDA, ITIH5, FGR, HTT, SUN2, DNMBP,
SYK, ASCC2, RUSF1, ACAD10, TRPM2, RAD51B, UMODL1, DOCK10, SPG21, CNIH4, PNPLA2, ARHGEF3, BPI, SIRT7, ABCA2, VIM, TYRO3, E2F2, SSBP3, PLEK, TREML2, TGM6, ST6GALNAC3, LPXN, LGALS8,
ARHGAP30, SP110, ARHGEF18, POLE, ARID5A, PFKFB4, LILRB2, AZI2, TNRC6A, TPM3, ASB13, SETDB2, MARCKSL1, ELK3, FRMPD2B, DNAI1, AKNAD1, UBAC2, ACOT11, MS4A4E, NAIP, LILRB5, KARS1, DNAH14, ADAMTS9,
POR, LMO2, SGK2, FNTB, TMEM273, SIRPB1, RASA4B, TK2, LCN6, ANKRD28, IGF1R, KLHL2, MIDEAS, DAB2, MMP8, PRDM7, SIGLECL1, FMNL1, ABCA9, TMEM217B, TMEM72, CDYL2, CD300A, DENND10P1, CCPG1,
PRDM9, FGFR1, GAS7, CBFA2T3, SWAP70, AIFM2, GZMH, ATP11A, PLD3, NUP85, GPI, CRYBG1, AMT, FERMT2, PNO1, SPDYE4, SEMA4C, UNC13B, CMC1, IPCEF1, CCL1, LPCAT1, CNIH3, ANKH, PGM5,
PTGDR, BIN1, BCAS3, ABHD5, PITPNM2, FGD3, RIOX2, PLAC8, ARHGAP17, DENND3, OR1E1, LGALS3, GAB1, TACC1, PSMD1, GSN, PRKACB, ARAP1, SLCO3A1, P4HA2, PIK3CG, PPP2R2A, GRK2, TRAPPC10, LMNA,
SLC51A, PSTPIP1, CDC42SE2, RNASE3, GYPC, SLC12A6, MRPL34, SAG, EEPD1, KLRC4-KLRK1, PIEZO2, RNF144A, RERE, IGFBP7, NABP1, PRDM15, MAP1LC3B2, AKAP13, ARMC5, FCAMR, TMC6, STIM1, FKBP1A, WDR70, LAMB3,
PIP5K1B, TYROBP, LSM4, IFNLR1, FBXO25, TMEM267, HSD17B12, IL18RAP, LILRB1, CSGALNACT2, ERN1, ERLIN1, RNASEH2B, GLDC, ARHGEF25, VILL, SPAG17, ADTRP, CEP120, GPN3, ERG, CAMSAP2, GNB5, IL1R2, RAB37,
LGALS12, NCOR2, CYP11A1, LAX1, RAB27B, UGP2, TBC1D14, PPARG, SLC22A15, RUBCN, ITGAL, ALAS1, NUDT16L1, VPS13D, CAPNS2, SLC22A16, BNIP2, SPIDR, MGA, RAB24, SMIM3, ITGB2, PROK2, CD276, HOXB3,
GPR137B, PCOLCE2, SSR1, ABCA13, CHURC1-FNTB, ADAM8, TCF12, TG, TBCD, LILRA6, EDEM1, TMIE, ZNRF1, TGM5, SGK1, KLF6, CDK19, PPCDC, PRKCD, SGMS1, COL15A1, CARS2, NIBAN3, DUS2, RCSD1,
PLEC, NDST1, ARL5C, PDXK, ANPEP, SAT1, PRKAA1, NEIL3, CYBB, PSTPIP2, NAP1L1, MAP3K3, TSHZ3, ST3GAL1, EFEMP2, UACA, USP10, BCL11A, WT1, ALOX15, CR1, IRF8, NAPSA, MAST4, ASH2L,
ATG7, RALGDS, SPTBN1, ITPKA, SKIC8, MBP, PPP1R27, CITED4, MARCO, RAB31, KHNYN, HCST, VPS53, UPB1, PPARGC1A, SEC22B, PPFIBP2, CDCA7, INTS9, MKNK1, PKNOX2, FBXO9, PIK3R1, KCNN4, RNF149,
TMEM217, TM7SF3, ZMIZ1, JADE2, GRHL3, KANK4, HECW2, PCED1B, OLIG1, PAQR5, IFNGR2, ITGAM, DRC8, ABCB4, IKZF3, F12, MAD1L1, ZNF107, NUBP1, KCNAB2, GPRIN3, DYNC1I2, TMEM239, C1GALT1, CST7,
RUBCNL, EPB41L3, LYL1, SNX10, LMBR1, DEF6, RBM33, KRTAP16-1, FRMPD2, TPM4, ADARB1, DNAJC10, RIN3, SHE, ADGRE1, SERPINB2, IWS1, IL13RA1, TENT5C, ZNF821, NUDT7, GHDC, PHACTR3, CD53, SORCS1,
FCGRT, PHF19, TOR1B, DAP, KDM4C, SRBD1, PLCG2, MAP3K7CL, NDRG1, GPN1, GPR141, TRAF3IP3, BIRC8, GATD3, TGM2, MAN2B2, MTERF1, ANXA2P2, PTPN22, LTB4R, TTC7A, USP6NL, INPP4A, P2RX1, AIM2,
NSMAF, COL4A1, SCAMP2, SLC38A10, RFFL, PRAM1, MITF, HYDIN, STRN, ACOX2, GALNS, SH3PXD2A, RBMS2, TM6SF1, SCCPDH, ADAM28, SLC4A8, ANXA2, PPP2R5C, ARRDC1, NT5DC3, NAV2, UPK3BL1, DNTT, CALR,
PPP6R1, SH3TC1, CCDC136, DMWD, ESYT1, SLA, LRP2, ADAM17, MGLL, LAIR2, PRL, MCEMP1, FPR1, ZNF99, EFHD2, SIK3, ADORA2A, A2M, KDR, EMB, SACK1F, LRP3, DYRK1A, SRSF10, PC,
SLC48A1, KRTAP4-11, GAPT, NLRP3, CUEDC1, TGFBR2, GCA, FCRL2, CR1L, SLC8B1, CEBPG, ZAR1L, CD22, BTBD19, CELF2, XIAP, ACSL3, FAM151B, STYK1, TSPAN14, F2RL3, ZNF217, PLEKHA7, ZNF575, ACOXL,
FCGR1A, UIMC1, WDR81, RAPGEF4, PRKAR2B, RPH3A, METTL9, RBPJ, ITGAE, FHIP2A, ARHGAP22, APBB1IP, CRADD, MBNL1, HOXD11, MFNG, ADGRE2, PNRC2, IL1R1, AUNIP, KLHL23, CDK9, MORC3, ANKRD44, RHBDF1,
CAP1, MPP7, M1AP, MARK2, AP1B1, TIAM1, CHSY1, TACC2, ADCK2, SNX27, TAOK3, NFE2, OPTN, SUCNR1, UQCC1, ZYX, INPP4B, METTL22, TXLNB, HPCAL1, DOCK5, PHC3, CCDC149, NPLOC4, CD34,
ATG13, COX7A2L, LAT2, PCDHGC3, SAMD14, MZB1, BRWD1, DENND2D, KLRK1, F10, ZNF688, THEMIS2, OR4M2, ITGA4, CFAP61, ELAPOR1, SH3BP1, ANP32CP, SYTL3, TNFSF9, LIME1, UXS1, ZNF286A, CDC42EP3, ATXN7,
MRPS15, HBEGF, PTAFR, NDUFB9, JHY, MACF1, SHH, OLFML3, ARMH1, LGALS9, RPGR, GMFG, MTSS1, CREB3L2, NDUFC2-KCTD14, BCOR, S100A11, COLGALT1, FKBP1C, ANKRD11, TBC1D10C, PPM1K, FOXK2, CEACAM21, SIGLEC1,
STOM, FCGR1BP, YES1, TMCC1, ANKRD10, MAP4K4, CYB561, ATP6V0A1, TAB1, SCN8A, IMPA2, ARHGEF10L, NUDT5, COX8C, IL19, BCKDHA, HNRNPM, DENND10, GATAD2A, STAU2, MS4A4A, DGKD, PLA2G15, CDKN1B, ADGRE5,
MICAL2, SBF2, ANKRD13D, ARHGAP25, COL28A1, KCTD5, RPH3AL, XYLT1, ARSG, TBL1Y, PHF20L1, EFHD1, NINJ2, NIPAL2, HOXA3, MOB3A, PNPLA6, GNG2, TTC7B, MYO18A, MAP1S, CYTH4, PPP3CA, IP6K3, SLC23A2,
NCOA3, CTSD, RDH5, LONRF1, LHFPL2, RRM2, HDGF, NMNAT3, CAT, RFTN1, TNFSF4, MS4A3, FGL1, MAP1LC3B, SLC23A1, SORL1, CXCR5, PLCL2, NAGK, RTN4, TP53BP2, MFAP4, VPS37C, CHCT1, HEG1,
WTAP, ZCCHC4, PTK2, SMIM35, MECP2, RCBTB2, ARHGAP4, ERCC1, XRCC1, CD36, TNS3, ITPRIPL2, CD82, STX1A, PPTC7, PLD1, EDDM13, ZCCHC7, PRDM10, NEGR1, IL10RB, TTC38, METTL8, CD244, SMAP2,
FCGR2A, CAMK2G, IGSF10, GLS, LRMDA, GCNT1, UBASH3B, MYB, TTYH3, LST1, PDE4B, DAGLB, ELMO1, BTD, LGALS9C, FGGY, GPT2, CANX, STK16, ALK, SERPINB13, MYO1G, CCDC33, CEP63, NSUN5,
NFATC3, MGRN1, DOP1B, TBL1X, DENND1A, PPP1R15B, KLHL41, PPP1R18, IRS2, ZNF438, DPYS, SGPL1, EFCC1, SIDT1, SMAD3, RAPGEF1, SCGB1C2, SPECC1, MAPKAP1, GNA15, RXRA, SKI, ZC3H12A, RASSF1, IL16,
TMEM154, H1-3, CPE, MAFG, QPRT, USP15, ANKMY1, ZC3H4, TRAK1, GZMA, PRTG, PLXND1, SCTR, BCL3, MTHFS, UBA7, DCT, RPS6KA1, DCSTAMP, COX11, APBB2, NLK, LDLRAD4, INSC, PFKFB3,
TVP23A, KLHL22, GTSF1L, ADD3

Gene list: PMC9288051-13046 2022 2428 MOESM12 ESM.xlsx-HL-60-genes Bound By LYL1 At Its Promoter Regions In AML Cell Line HL-60 LYL1
Study: PMC9288051
